Disease: primary ciliary dyskinesia 34
Species: Homo sapiens
Database: GenCC gene-disease validity submissions
Identifier: MONDO:0014909

Genes (1):
- DNAJB13 (DnaJ heat shock protein family (Hsp40) member B13): limited (autosomal recessive, Ambry Genetics); moderate (autosomal recessive, ClinGen) PMID:27486783 PMID:27530713; strong (autosomal recessive, Labcorp Genetics (formerly Invitae)) PMID:27486783 PMID:29363216; limited (autosomal recessive, G2P) PMID:27486783; 1 more
